Structure: dorsal grey horn
Species: Mus musculus
Database: Alliance of Genome Resources curated wild-type expression
Identifier: EMAPA:18574
Parent terms: part of alar columns
Aspect: anatomical structure

Genes expressed here (153):
- Zic1: (TS23, RNA in situ) PMID:21267068
- Cacna2d2: (TS23, RNA in situ) PMID:21267068
- Brinp1: (TS23, RNA in situ) PMID:21267068
- Sema3f: (TS23, RNA in situ) PMID:21267068
- 9530091C08Rik: (TS23, RNA in situ) PMID:21267068
- Barhl2: (TS23, RNA in situ) PMID:21267068
- Scg2: (TS23, RNA in situ) PMID:21267068
- Mgll: (TS23, RNA in situ) PMID:21267068
- Stra6: (TS23, RNA in situ) PMID:21267068
- Lix1: (TS23, RNA in situ) PMID:12638132
- Grin3a (glutamate receptor ionotropic, NMDA3A): (TS23, RNA in situ) PMID:21267068
- Mir669a-10 (microRNA 669a-10): (TS23, RNA in situ) PMID:21267068
- Mir669a-2: (TS23, RNA in situ) PMID:21267068
- Kirrel1: (TS23, RNA in situ) PMID:21267068
- Rgs16: (TS23, RNA in situ) PMID:21267068
- Nhlh1: (TS23, RNA in situ) PMID:21267068
- Amer2: (TS23, RNA in situ) PMID:20503382
- Nid1: (TS23, RNA in situ) PMID:21267068
- Hsd11b2: (TS23, RNA in situ) PMID:21267068
- Mir297a-4: (TS23, RNA in situ) PMID:21267068
- Lmnb1 (lamin B1): (TS26, immunohistochemistry) PMID:16364897
- Ramp3: (TS23, RNA in situ) PMID:21267068
- Ntn1: (TS23, RNA in situ) PMID:21267068
- Gpc4: (TS23, RNA in situ) PMID:21267068
- 2510009E07Rik: (TS23, RNA in situ) PMID:21267068
- Pknox2: (TS23, RNA in situ) PMID:21267068
- Maf (MAF bZIP transcription factor): (TS23, RNA in situ) PMID:21267068
- Trps1: (TS23, RNA in situ) PMID:21267068
- Mir669a-7: (TS23, RNA in situ) PMID:21267068
- Pax8: (TS23, RNA in situ) PMID:21267068
- Csrp2: (TS23, RNA in situ) PMID:21267068
- Gad2 (glutamic acid decarboxylase 2): (TS23, RNA in situ) PMID:21267068
- Drgx: (TS24, immunohistochemistry) PMID:20503365
- Dram2: (TS23, RNA in situ) PMID:21267068
- Rarb: (TS23, RNA in situ) PMID:21267068
- Frzb (frizzled-related protein): (TS23, RNA in situ) PMID:21267068
- Mir145a: (TS23, RNA in situ) PMID:21267068
- Alx3: (TS23, RNA in situ) PMID:21267068
- Hoxa6 (homeobox A6): (TS23, RNA in situ) PMID:21267068
- Pou6f2: (TS23, RNA in situ) PMID:21267068
- Mir574: (TS23, RNA in situ) PMID:21267068
- Mir669a-3: (TS23, RNA in situ) PMID:21267068
- Rnf150: (TS23, RNA in situ) PMID:21267068
- Stat3: (TS23, RNA in situ) PMID:21267068
- A130014H13Rik: (TS23, RNA in situ) PMID:21267068
- Dscaml1: (TS23, RNA in situ) PMID:21267068
- Mir669a-4 (microRNA 669a-4): (TS23, RNA in situ) PMID:21267068
- Unc5b: (TS23, RNA in situ) PMID:21267068
- Cttnbp2: (TS23, RNA in situ) PMID:21267068
- Mir678: (TS23, RNA in situ) PMID:21267068
- C130021I20Rik (Riken cDNA C130021I20 gene): (TS23, RNA in situ) PMID:21267068
- Nxph1: (TS23, RNA in situ) PMID:21267068
- Chmp2b: (TS23, RNA in situ) PMID:21267068
- Synpr: (TS23, RNA in situ) PMID:21267068
- Smad3: (TS23, RNA in situ) PMID:21267068
- Mmp9: (TS23, RNA in situ) PMID:7493406
- Nav2 (neuron navigator 2): (TS23, RNA in situ) PMID:15158073
- Fgf15: (TS23, RNA in situ) PMID:21267068
- Ptprk: (TS26, RNA in situ) PMID:9510027; (TS24, RNA in situ) PMID:9510027
- Gdf10: (TS23, RNA in situ) PMID:21267068
- Zfp777: (TS23, RNA in situ) PMID:21267068
- Lrrk2: (TS24, RNA in situ) PMID:20403420
- Uncx: (TS23, RNA in situ) PMID:21267068
- Ncoa1: (TS23, RNA in situ) PMID:21267068
- Mir297a-2: (TS23, RNA in situ) PMID:21267068
- Adcyap1: (TS23, RNA in situ) PMID:21267068
- Mir669a-6: (TS23, RNA in situ) PMID:21267068
- Mir669a-11: (TS23, RNA in situ) PMID:21267068
- Racgap1: (TS23, RNA in situ) PMID:21267068
- Mir669a-8: (TS23, RNA in situ) PMID:21267068
- Runx1t1: (TS23, RNA in situ) PMID:21267068
- Rorb: (TS23, RNA in situ) PMID:21267068
- Sox4: (TS21, RNA in situ) PMID:10925158; (TS24, RNA in situ) PMID:10925158; 1 more
- Mir674: (TS23, RNA in situ) PMID:21267068
- Ube2e1: (TS24, RNA in situ) PMID:22783725; (TS22, RNA in situ) PMID:22783725
- Mef2c: (TS23, RNA in situ) PMID:21267068
- C230057M02Rik: (TS23, RNA in situ) PMID:21267068
- Efnb3: (TS23, RNA in situ) PMID:21267068
- Gpr26: (TS23, RNA in situ) PMID:21267068
- Atp10a: (TS25, RNA in situ) PMID:11015572
- Thsd7a: (TS23, RNA in situ) PMID:21267068
- Pde8b: (TS23, RNA in situ) PMID:21267068
- Mir297-1: (TS23, RNA in situ) PMID:21267068
- Mir669a-1: (TS23, RNA in situ) PMID:21267068
- Supt16: (TS23, RNA in situ) PMID:21267068
- Pam: (TS23, RNA in situ) PMID:21267068
- Tnks: (TS23, RNA in situ) PMID:21267068
- Smc2 (structural maintenance of chromosomes 2): (TS23, RNA in situ) PMID:21267068
- Plch2: (TS23, RNA in situ) PMID:21267068
- Npy1r: (TS23, RNA in situ) PMID:21267068
- Map3k13: (TS23, RNA in situ) PMID:21267068
- Tnc: (TS23, RNA in situ) PMID:21267068
- Klhl14: (TS23, RNA in situ) PMID:21267068
- Adamts16 (ADAM metallopeptidase with thrombospondin type 1 motif 16): (TS23, RNA in situ) PMID:21267068
- Ptchd1: (TS23, RNA in situ) PMID:21267068
- Ebf1: (TS21, RNA in situ) PMID:9389446
- Hoxb5: (TS23, RNA in situ) PMID:21267068
- Fign: (TS23, RNA in situ) PMID:21267068
- Prr9: (TS23, RNA in situ) PMID:21267068
- Snx11: (TS23, RNA in situ) PMID:21267068
- Dmp1: (TS23, RNA in situ) PMID:21267068
- Lrrtm1: (TS23, RNA in situ) PMID:21267068
- Ndn: (TS21, RNA in situ) PMID:14643685
- Rora: (TS23, RNA in situ) PMID:21267068
- Sema6a: (TS24, RNA in situ) PMID:9204478
- Itsn1 (intersectin 1 (SH3 domain protein 1A)): (TS23, RNA in situ) PMID:21267068
- Nr2f2: (TS26, RNA in situ) PMID:8183930
- Grp: (TS23, RNA in situ) PMID:21267068
- Spock1: (TS24, RNA in situ) PMID:10640720; (TS26, immunohistochemistry) PMID:10640720; 1 more
- Neurod1: (TS23, RNA in situ) PMID:21267068
- Srgn: (TS23, RNA in situ) PMID:21267068
- Slc6a5: (TS23, RNA in situ) PMID:21267068
- Smoc1 (SPARC related modular calcium binding 1): (TS23, RNA in situ) PMID:21267068
- Mir669a-12: (TS23, RNA in situ) PMID:21267068
- Rgma (repulsive guidance molecule family member A): (TS23, RNA in situ) PMID:21267068
- Qki: (TS23, RNA in situ) PMID:21267068
- Gm26553: (TS23, RNA in situ) PMID:21267068
- Slc1a3: (TS26, RNA in situ) PMID:8601800
- Mir297a-3: (TS23, RNA in situ) PMID:21267068
- Cacna2d1: (TS23, RNA in situ) PMID:21267068
- Bcl11a: (TS23, RNA in situ) PMID:21267068
- Gem: (TS23, RNA in situ) PMID:21267068
- Pou4f1: (TS23, RNA in situ) PMID:21267068
- Srgap2: (TS23, RNA in situ) PMID:21267068
- Gipc1: (TS22, RNA in situ) PMID:10414980
- Gucy1b1: (TS23, RNA in situ) PMID:21267068
- Coil: (TS23, RNA in situ) PMID:21267068
- Slc38a7: (TS23, RNA in situ) PMID:21267068
- Pdlim5: (TS23, RNA in situ) PMID:21267068
- Cntn6: (TS23, RNA in situ) PMID:21267068
- Npy: (TS23, RNA in situ) PMID:21267068
- Mir669a-9: (TS23, RNA in situ) PMID:21267068
- Mir291a: (TS23, RNA in situ) PMID:21267068
- Zeb2: (TS23, RNA in situ) PMID:21267068
- Amer3: (TS23, RNA in situ) PMID:20503382
- Galnt17 (polypeptide N-acetylgalactosaminyltransferase 17): (TS23, RNA in situ) PMID:21267068
- Nrp1: (TS21, RNA in situ) PMID:9331348
- Hoxc8: (TS26, immunohistochemistry) PMID:1971213; (TS23, RNA in situ) PMID:1723949
- Slc35g2 (solute carrier family 35, member G2): (TS23, RNA in situ) PMID:21267068
- Stc1: (TS23, RNA in situ) PMID:21267068
- Pax2: (TS23, RNA in situ) PMID:21267068
- Mir672: (TS23, RNA in situ) PMID:21267068
- Galr1: (TS23, RNA in situ) PMID:21267068
- Serpinb1b: (TS23, RNA in situ) PMID:21267068
- Ebf2: (TS21, RNA in situ) PMID:9389446
- Mir669a-5: (TS23, RNA in situ) PMID:21267068
- Pex10: (TS23, RNA in situ) PMID:21267068
- Rftn1: (TS23, RNA in situ) PMID:21267068
- Emp1: (TS23, RNA in situ) PMID:10521561; (TS23, immunohistochemistry) PMID:10521561
- Man1a: (TS23, RNA in situ) PMID:21267068
- Arpp21 (cyclic AMP-regulated phosphoprotein, 21): (TS23, RNA in situ) PMID:21267068
- Paral1: (TS23, RNA in situ) PMID:21267068
- Amer1: (TS23, RNA in situ) PMID:20503382
